Organism: Homo sapiens
Source: miEAA, NPInter precursor

microRNAs (2):
hsa-mir-150 hsa-mir-6766

microRNA set: NONHSAG048721
